microRNA set: GO0050776 regulation of immune response
Species: Homo sapiens
Database: miEAA, miRWalk GO mature

microRNAs (68):
- hsa-miR-769-3p
- hsa-miR-24-3p
- hsa-miR-155-5p
- hsa-miR-30b-5p
- hsa-miR-124-3p
- hsa-miR-9-5p
- hsa-miR-877-3p
- hsa-miR-17-5p
- hsa-miR-423-3p
- hsa-miR-31-5p
- hsa-let-7a-5p
- hsa-miR-30c-5p
- hsa-miR-1301-3p
- hsa-miR-224-5p
- hsa-miR-98-5p
- hsa-miR-421
- hsa-miR-505-5p
- hsa-miR-127-3p
- hsa-let-7b-5p
- hsa-miR-132-3p
- hsa-miR-192-5p
- hsa-miR-16-5p
- hsa-miR-26b-5p
- hsa-miR-148b-3p
- hsa-miR-218-5p
- hsa-miR-186-5p
- hsa-miR-215-5p
- hsa-miR-342-3p
- hsa-miR-1256
- hsa-miR-25-3p
- hsa-miR-1260b
- hsa-miR-486-5p
- hsa-miR-769-5p
- hsa-miR-296-3p
- hsa-miR-146a-5p
- hsa-miR-152-3p
- hsa-miR-138-5p
- hsa-miR-221-3p
- hsa-miR-34a-5p
- hsa-miR-193b-3p
- hsa-miR-375-3p
- hsa-miR-93-5p
- hsa-miR-18a-5p
- hsa-miR-28-5p
- hsa-miR-9-3p
- hsa-miR-125a-5p
- hsa-miR-17-3p
- hsa-miR-484
- hsa-miR-222-3p
- hsa-miR-200a-3p
- hsa-miR-103a-3p
- hsa-miR-339-5p
- hsa-let-7e-5p
- hsa-miR-130a-3p
- hsa-miR-34c-5p
- hsa-miR-335-5p
- hsa-miR-183-5p
- hsa-miR-320a-3p
- hsa-miR-29a-3p
- hsa-miR-615-3p
- hsa-miR-423-5p
- hsa-miR-21-5p
- hsa-miR-126-3p
- hsa-miR-106b-5p
- hsa-miR-92a-3p
- hsa-miR-346
- hsa-miR-148a-3p
- hsa-miR-196b-5p
